inflammatory bowel disease 14
Xenopus laevis, Alliance of Genome Resources disease annotations

An inflammatory bowel disease that has material basis in variation in the IRF5 gene on chromosome 7q32.

Identifier: DOID:0110895
Synonyms: IBD14
Parent terms: is a monogenic disease; is a inflammatory bowel disease
Evidence codes: IEA electronic annotation

Associated genes (2):
- irf5.S (interferon regulatory factor 5 S homeolog): implicated via orthology, IEA based on IRF5 (Hsa)
- irf5.L (interferon regulatory factor 5 L homeolog): implicated via orthology, IEA based on IRF5 (Hsa)
